# post-translational protein targeting to endoplasmic reticulum membrane

Organism: Aspergillus nidulans FGSC A4
Source: Gene Ontology annotations
Aspect: biological process
Evidence codes: IBA biological aspect of ancestor; IEA electronic annotation

The targeting of proteins to a membrane that occurs after their translation. Some secretory proteins exhibit posttranslational transport into the endoplasmic reticulum (ER) lumen: they are synthesized in their entirety on free cytosolic ribosomes and then released into the cytosol, where they are bound by chaperones which keep them in an unfolded state, and subsequently are translocated across the ER membrane.

Genes annotated directly (3):
- ANIA_00834 (protein-transporting protein SEC63): involved in, IBA
- ANIA_01282 (putative Hsc70 cochaperone (SGT)): involved in, IBA; IEA
- get3: involved in, IEA

Further genes annotated to more specific terms (5):
ANIA_00417, ANIA_01442, ANIA_04589, ANIA_06269, ANIA_07721

Identifier: GO:0006620
Synonyms: posttranslational endoplasmic reticulum membrane targeting; posttranslational endoplasmic reticulum protein-membrane targeting; posttranslational protein endoplasmic reticulum membrane targeting; posttranslational protein targeting to endoplasmic reticulum membrane; posttranslational protein targeting to ER membrane; SRP-independent endoplasmic reticulum protein-membrane targeting
Parent terms: is a protein targeting to membrane; is a protein targeting to ER
Child terms with annotated genes: post-translational protein targeting to membrane, translocation (5)
